Organism: Homo sapiens
Source: miEAA, GO Annotations indirect mature

microRNAs (8):
- hsa-miR-21-5p
- hsa-miR-1-3p
- hsa-miR-16-5p
- hsa-miR-155-5p
- hsa-miR-183-5p
- hsa-miR-101-3p
- hsa-miR-3163
- hsa-miR-15a-5p

microRNA set: somatic recombination of immunoglobulin genes involved in immune response (GO:0002204)
